SULT1B1 (Homo sapiens): relations recorded in curated interaction databases

SULT1B1 interacts with POT1 (IntAct/BioGRID) [PMID 21044950]; SDCBP (IntAct/BioGRID) [PMID 25416956]; SULT2A1 (IntAct/BioGRID) [PMID 25416956, 32296183]; SULT2B1 (IntAct/BioGRID) [PMID 25416956, 25910212, 32296183]; TARS1 (IntAct) [PMID 32814053]; UQCRC1 (IntAct) [PMID 32814053]; VBP1 (IntAct) [PMID 32814053].